phosphate-containing compound metabolic process
Xenopus laevis, Gene Ontology annotations

The chemical reactions and pathways involving the phosphate group, the anion or salt of any phosphoric acid.

Identifier: GO:0006796
Synonyms: phosphate metabolism
Parent terms: is a metabolic process
Child terms with annotated genes: phosphorylation (29); dephosphorylation (34)
Aspect: biological process
Evidence codes: IEA electronic annotation; ISS sequence or structural similarity

Genes annotated directly (1):
- lhpp.S (phospholysine phosphohistidine inorganic pyrophosphate phosphatase S homeolog): acts upstream of or within, ISS

Genes annotated directly: acts upstream of or within, IEA (7):
cad.L, epm2a.L, khk.S, ppa1.L, ppa1.S, ppa2.L, ppa2.S

Further genes annotated to more specific terms (63):
igf1r.S, rbks.L, fzd7.L, insr.L, pip4p1.L, ccdc88c.L, mtmr4.S, tbk1.L, atr.L, dusp1.L, tollip.L, nlk.2.S, inpp5j.L, mtmr4.L, dusp29.S, wee2.L, pip4p2.S, pomk.L, stk10.S, dusp1.S, synj1.S, pip4p1.S, melk.L, stk11.L, csnk1a1.L,
pip4p2.L, inpp5d.S, ocrl.L, pten.S, aurka.S, ppp1cc.L, inppl1b.L, inpp5k.L, mtmr3.L, aurka.L, limk1.L, inpp5a.S, galk2.L, inpp5d.L, mtmr1.L, fig4.L, mos.L, pnhd.L, tollip.S, inpp5a.L, inpp5a.2.L, pten.L, mtmr3.S, inppl1a.L, synj1.L,
ocrl.S, chek1.S, inpp5b.L, sacm1l.L, mtmr7.L, ephb1.S, ulk3.L, dyrk1a.S, ppp1cc.S, mastl.L, galk1.L, plpp1.L, akt1.S
